Organism: Homo sapiens
Source: Enrichr library Rare Diseases AutoRIF Gene Lists
Set type: genes associated with a disease
Resource: https://amp.pharm.mssm.edu/geneshot/

Genes (110):
PI3, ATP1A1, SRC, SLC41A3, TRPM7, CLDN19, RAN, KCNJ1, TRPC6, SLC22A1, PTS, TJP1, MOK, TRPM6, PCTP, VEGFA, GAA, IGF2R, FXYD4, RHOA, MAGT1, KCNA1, CASR, MAG, FXYD2,
KCNJ10, SAG, TBC1D4, LOX, SARS2, FH, VCAM1, FXYD3, KCNJ16, FXYD1, ITCH, NPHP1, CLCNKB, RAC1, TTPA, SLC12A3, ANG, DBP, CLTRN, FXYD7, HNF1B, TRPV4, MAK, MVP, CLDN14,
CLDN16, CAV1, GATA3, TNF, DCT, PKD2, NODAL, TG, PKD1, CLC, DAO, STAT3, CBS, SRL, SLC22A2, GRP, CNNM2, ATP13A4, KRAS, TRPV5, PPIH, M6PR, SRI, BSND, MTOR,
IL10, MAL, CAD, AQP2, FAM111A, ALB, AIP, SLC12A1, MRAS, FGF23, RACK1, AVP, EGF, CALB1, CRP, CA2, SLC41A1, CYP27B1, ERH, WDR73, CLDN3, NRK, PKHD1, PCBD1, FOS,
REN, TRPV6, PTH, RUNX2, ACE, EGFR, HBA1, TLE5, IFT88, UMOD

Set: Hypomagnesemia 2 renal
